Organism: Homo sapiens
Source: Enrichr library Rummagene transcription factors
Set type: gene sets mined from supplementary tables of open-access papers
Resource: https://rummagene.com/

Genes (13):
- CREB1 (cAMP responsive element binding protein 1)
- CREM (cAMP responsive element modulator)
- FOS (Fos proto-oncogene, AP-1 transcription factor subunit)
- JUN (Jun proto-oncogene, AP-1 transcription factor subunit)
- KCNIP3 (potassium voltage-gated channel interacting protein 3)
- MAPK3 (mitogen-activated protein kinase 3)
- OPRK1 (opioid receptor kappa 1)
- POLR2A (RNA polymerase II subunit A)
- PRKACB (protein kinase cAMP-activated catalytic subunit beta)
- PRKAR1A (protein kinase cAMP-dependent type I regulatory subunit alpha)
- PRKAR1B (protein kinase cAMP-dependent type I regulatory subunit beta)
- PRKAR2A (protein kinase cAMP-dependent type II regulatory subunit alpha)
- PRKAR2B (protein kinase cAMP-dependent type II regulatory subunit beta)

Gene set: PMC7672319-mmc3.xlsx-DREAM MSigDB62-BIOCARTA DREAM PATHWAY KCNIP3
Study: PMC7672319
